GO term: aggrephagy
Species: Caenorhabditis elegans
Database: Gene Ontology annotations
Description: The selective degradation of protein aggregates by macroautophagy.
Identifier: GO:0035973
Parent terms: is a macroautophagy
Aspect: biological process
Evidence codes: IBA biological aspect of ancestor; IEA electronic annotation; IGI genetic interaction; IMP mutant phenotype

Genes annotated directly (4):
- epg-9 (Autophagy-related protein 101): involved in, IMP PMID:22885670
- atg-16.1 (Autophagic-related protein 16.1): involved in, IGI with atg-16.2 PMID:24185444; IEA
- atg-4.1 (Cysteine protease atg-4.1): involved in, IMP PMID:22767594; IBA
- atg-16.2 (Autophagic-related protein 16.2): involved in, IGI with atg-16.1 PMID:24185444; IMP PMID:24185444; IEA

Genes annotated directly: involved in, IBA (8):
atg-4.2 sqst-5 sqst-2 atg-5 sqst-1 gldi-4 sqst-3 sqst-4
